Transcription factor: ZNF564 (zinc finger protein 564)
Species: Homo sapiens
Database: ChEA3 tissue library, hematopoietic
Content: genes co-expressed with the factor in samples of this tissue

Co-expressed genes (300):
RP11-540B6.2, VSIG10L, ZNF618, ATG4A, AC096921.2, NBEAP3, OXGR1, GCNT1, RP11-395G17.1, GLULP5, DNAL4, PTRH2, KAT8, SLC68A1, SLC2A3, CTTN, GJB7, HS3ST3A1, ENKUR, STMN4, BRAP, ELL2P1, LRRC4C, TUBB3P1, CROT,
TAT, NBPF12, KLF10, RGPD5, AMY1B, AMY1A, RP1-228P16.7, RP11-744K17.8, ZNF726, PCBD2, ABHD13, BCL10, SEL1L, RP11-1180F24.3, FIGN, SAMD5, RPS7P13, DYDC2, RP4-758J24.4, ISCA1P2, CGA, CCDC27, ZNF608, MPP4, RANBP6,
MAPT, RP11-112N19.1, IQANK1, ING5, ARSL, ISCA1P1, CEBPZOS, PDCD6IPP2, RP4-725G10.3, DNAJC21, SPMIP8, NAA30, FAM76A, RP11-266L9.1, UGT1A1, SLCO1B3, KLF9, PDE4C, HUNK, MTND4P30, AL049794.1, ERN2, RP11-1264N5.1, DDX6P2, C1orf56,
BTF3P14, CA6, RGPD6, AC107982.4, A1BG, ATG10, HNF1A, RP11-680E19.1, RP11-601I15.1, ZFP14, AC073065.3, CCDC198, MACROD2, UBE2O, CCDC60, C5orf34, ASZ1, WDR97, TRMT10B, MAPK6P4, ATP6V0D2, GRIA1, RPL23AP22, AC004461.4, SLC25A42,
AGXT, AAMDC, TVP23B, TRIM54, CLEC16A, KLC3, NOS2P3, C20orf144, ACTG1P22, SHH, AC073610.5, ZNF793, FNIP1, LACTB, ARRDC3, PKD2L2, TMC4, CES4A, RP11-382D8.5, KLRC3, FER1L5, MOGAT3, PDE6D, AC007347.1, RP11-462L8.2,
RSPH10B, ADAM29, VPS8, NEK5, IGSF1, WDR17, ZNF136, IRGM, RSPH10B2, CHST6, DENND6B, DNAJC18, SCIN, DGCR5, RP5-928E24.4, CCDC167, SLIT1, TNNT2, PIGR, RP5-1021I20.4, TP53BP1, PRR19, C16orf82, FLT3LG, RPL36P19,
HCAR1, TMEM191C, RPS29P24, PSMB4, RP11-339B9.1, GBE1, BNIP2, WTIP, PROSER3, OSTCP6, RP11-44F14.1, ARPIN, BCO1, POPDC1, CRIPTO3, RP11-544M22.3, METTL21EP, ZNF727, NFU1P1, SHLD1, HMGB3P9, CTD-2651B20.5, RDH13, P2RX5-TAX1BP3, MLLT3,
LRRC7, MLXIPL, MYH3, CYP17A1, CDHR3, FKBP9, UPF3AP3, SOX13, RP11-466G12.3, GPLD1, BOLL, CFAP74, CSAD, NOXO1, MYL6P3, RP11-15H20.8, RP11-532L16.1, DENND2A, DRAXIN, EIF2S3, CRPPA, SLC5A1, CTD-2192J16.20, TECR, SLC2A11,
EPHA10, CACNB1, RP11-325M4.2, RPS12P2, ACSM6, UVSSA, CIMIP5, TSLIG3C, RP11-346I3.2, PNLIPP1, LZTS1, NPFFR1, SLC28A2, ZNF366, KRABD2, TCF23, RP1-278E11.3, TSPAN10, AC129778.2, AL022397.1, BMPR1A, PKD1L2, RPGRIP1, CNN1, GDA,
GPR101, SLC6A4, C1orf210, RP5-859M6.1, EEF1A1P9, AC005102.1, SLC16A10, PIF1, NOTO, TBC1D22A, DSG3, CCDC38, KRTAP5-4, CCDC102B, SLC12A7, YWHAZP3, PCDHGA8, NOX4, RP11-52B19.10, PGBD5, AC136289.1, FAM110B, HSBP1P1, RP11-571E6.1, SULT2A1,
F8A1, GTF2IRD2, CBR4, CPT1C, MAST1, CH17-264B6.4, RP11-355O1.7, SDCBPP3, DMBT1L1, RP11-476M19.1, ADAMTS7P4, ZYG11B, SSTR2, ANKRD65, SPATA32, TRPV3, ITIH5, HSP90AB7P, AICDA, PRKN, IYD, SLC23A3, CATSPERB, ALDH1L1, PIWIL2,
RP11-730G20.2, SYNPO2L, DACT3, C1orf167, CATSPERG, FAM3A, GSDMB, PLA2G4C, DNAL1, SLC1A6, DBF4B, PCDHB1, ADIPOQ, SLC22A11, RP11-229P13.2, YWHAQP5, SAMD12, LY6G5C, ZNF90P3, SAA2, RP11-382H24.2, ATP6AP1L, ZDHHC8BP, HAMP, CTB-167G5.6
